Fibroblast Stomach Human
Homo sapiens, Enrichr library CellMarker 2024

Set type: marker genes of a cell type
Resource: http://bio-bigdata.hrbmu.edu.cn/CellMarker/

Genes (36):
- FN1 (fibronectin 1)
- SFRP2 (secreted frizzled related protein 2)
- CEL (carboxyl ester lipase)
- COL6A1 (collagen type VI alpha 1 chain)
- PDPN (podoplanin)
- COL3A1 (collagen type III alpha 1 chain)
- TAGLN (transgelin)
- MYL9 (myosin light chain 9)
- CSPG4 (chondroitin sulfate proteoglycan 4)
- ISLR (immunoglobulin superfamily containing leucine rich repeat)
- SMN1 (survival of motor neuron 1, telomeric)
- PDGFRB (platelet derived growth factor receptor beta)
- CAV1 (caveolin 1)
- COL14A1 (collagen type XIV alpha 1 chain)
- S100A4 (S100 calcium binding protein A4)
- LUM (lumican)
- CXCL14 (C-X-C motif chemokine ligand 14)
- COL1A1 (collagen type I alpha 1 chain)
- ITGB1 (integrin subunit beta 1)
- VIM (vimentin)
- CXCL2 (C-X-C motif chemokine ligand 2)
- CXCL1 (C-X-C motif chemokine ligand 1)
- COL6A2 (collagen type VI alpha 2 chain)
- DCN (decorin)
- PDGFRA (platelet derived growth factor receptor alpha)
- ASPN (asporin)
- COL1A2 (collagen type I alpha 2 chain)
- POSTN (periostin)
- RGS5 (regulator of G protein signaling 5)
- IL6 (interleukin 6)
- MMP2 (matrix metallopeptidase 2)
- CXCL12 (C-X-C motif chemokine ligand 12)
- SPARC (secreted protein acidic and cysteine rich)
- THY1 (Thy-1 cell surface antigen)
- MGST1 (microsomal glutathione S-transferase 1)
- PDGFA (platelet derived growth factor subunit A)
